Ovarian_Ouellet05_137genes
Homo sapiens, GeneSigDB

Figure 1d  expression values of the 137 genes common to all three statistical analyses are represented

Tissue: Ovarian
Study organism: Human
Platform: affy_HuGeneFL
Source paper: PMID 15940270, Figure1D1

Genes (134):
DDX39A ADAR KDELR2 DDX5 HERPUD1 PTGS1 SPP1 GNA11 MEST PRSS8 PARP1 ATP5F1B PSMB2 CSNK2B CD47 CBX1 NASP COX7B HNRNPU CSE1L SLC35B1 ARF4 SDHB PRKDC PSMA2
EFR3A GPI MBTPS1 TARS1 THAP11 SLC35A2 SPCS2 BTG3 CCNE1 IFI44 COX6A1P2 RPS29 UBE2V2 LGALS8 FEN1 PTS CFI MRPL3 IFI30 HMGN3 SSR1 ZNF146 RFC4 RP11-446E9.1 NUP205
TPM4 YWHAZ CKS1B CYCS ATP1B3 LDHA SUMO2 PRKCD STX5 B2M SMAD3 COPS5 CFHR1 HNRNPD HMGN1P38 COPB2 SRSF4 RAF1 OAT SPINT2 IARS1 ATP5PB YBX1 SLC25A5 UBA1
MAP2K1 MAPRE1 RBMS1 SNRPB2 MAL TMED10 RP11-298C3.2 UBXN4 PRKCI HNRNPM EPRS1 DPM1 CAPG KHSRP RBP1 TCEA1 NUP153 SUMO1 HMGB2 RHEB POLR2K ACP1 TM4SF1 TUBB H2AZ1
PSMB4 GLO1 GAMT ATP5F1C NMI EFCAB13 CD9 CKS2 SRSF9 PLSCR1 CSTB KB-1995A5.13 SRPK1 CKAP5 NDUFS1 ATP13A3 LRPPRC CTNNA1 MELK RALY CIRBP CDKN3 PAEP IFIT1 NDUFV2
RAN TNFSF10 MDH1 FH GNAS SHROOM2 SDCBP RAD21 PSMA3
